Organism: Homo sapiens
Source: Enrichr library Orphanet Augmented 2021
Set type: genes associated with a disease
Resource: http://www.orphadata.org/

Genes (104):
- ARHGAP11A (Rho GTPase activating protein 11A)
- ASPM (assembly factor for spindle microtubules)
- ATAD5 (ATPase family AAA domain containing 5)
- AUNIP (aurora kinase A and ninein interacting protein)
- BLM (BLM RecQ like helicase)
- BRCA1 (BRCA1 DNA repair associated)
- BRIP1 (BRCA1 interacting DNA helicase 1)
- BUB1 (BUB1 mitotic checkpoint serine/threonine kinase)
- BUB1B (BUB1 mitotic checkpoint serine/threonine kinase B)
- CCNA2 (cyclin A2)
- CDC25A (cell division cycle 25A)
- CDC45 (cell division cycle 45)
- CDC6 (cell division cycle 6)
- CDC7 (cell division cycle 7)
- CDCA2 (cell division cycle associated 2)
- CDCA7 (cell division cycle associated 7)
- CENPE (centromere protein E)
- CENPF (centromere protein F)
- CENPH (centromere protein H)
- CENPI (centromere protein I)
- CHEK1 (checkpoint kinase 1)
- CIP2A (cellular inhibitor of PP2A)
- CKAP2 (cytoskeleton associated protein 2)
- CKAP2L (cytoskeleton associated protein 2L)
- CLSPN (claspin)
- DBF4 (DBF4-CDC7 kinase regulatory subunit)
- DEPDC1B (DEP domain containing 1B)
- DLGAP5 (DLG associated protein 5)
- DNA2 (DNA replication helicase/nuclease 2)
- DNMT3B (DNA methyltransferase 3 beta)
- DTL (denticleless E3 ubiquitin protein ligase adapter)
- ERCC6L (ERCC excision repair 6 like DNA helicase)
- EXO1 (exonuclease 1)
- EZH2 (enhancer of zeste 2 polycomb repressive complex 2 subunit)
- FANCD2 (FA complementation group D2)
- FANCI (FA complementation group I)
- FBXO5 (F-box protein 5)
- GINS1 (GINS complex subunit 1)
- GINS2 (GINS complex subunit 2)
- GTSE1 (G2 and S-phase expressed 1)
- HASPIN (histone H3 associated protein kinase)
- HELLS (helicase, lymphoid specific)
- HJURP (Holliday junction recognition protein)
- HMMR (hyaluronan mediated motility receptor)
- KIF11 (kinesin family member 11)
- KIF14 (kinesin family member 14)
- KIF15 (kinesin family member 15)
- KIF18A (kinesin family member 18A)
- KIF20B (kinesin family member 20B)
- KIF23 (kinesin family member 23)
- KIF2C (kinesin family member 2C)
- KIF4A (kinesin family member 4A)
- KNL1 (kinetochore scaffold 1)
- KNTC1 (kinetochore associated 1)
- MAD2L1 (mitotic arrest deficient 2 like 1)
- MCM10 (minichromosome maintenance 10 replication initiation factor)
- MCM3 (minichromosome maintenance complex component 3)
- MCM4 (minichromosome maintenance complex component 4)
- MCM6 (minichromosome maintenance complex component 6)
- MCM8 (minichromosome maintenance 8 homologous recombination repair factor)
- MELK (maternal embryonic leucine zipper kinase)
- MKI67 (marker of proliferation Ki-67)
- MND1 (meiotic nuclear divisions 1)
- MSH6 (mutS homolog 6)
- NCAPG (non-SMC condensin I complex subunit G)
- NCAPG2 (non-SMC condensin II complex subunit G2)
- NCAPH (non-SMC condensin I complex subunit H)
- NDC1 (NDC1 transmembrane nucleoporin)
- NDC80 (NDC80 kinetochore complex component)
- NUF2 (NUF2 component of NDC80 kinetochore complex)
- NUP107 (nucleoporin 107)
- NUP155 (nucleoporin 155)
- NUSAP1 (nucleolar and spindle associated protein 1)
- ORC1 (origin recognition complex subunit 1)
- PARPBP (PARP1 binding protein)
- PLK4 (polo like kinase 4)
- POLE2 (DNA polymerase epsilon 2, accessory subunit)
- POLQ (DNA polymerase theta)
- PPAT (phosphoribosyl pyrophosphate amidotransferase)
- PRC1 (protein regulator of cytokinesis 1)
- RAD51 (RAD51 recombinase)
- RAD51AP1 (RAD51 associated protein 1)
- RAD54L (RAD54 like)
- RFC3 (replication factor C subunit 3)
- RFC4 (replication factor C subunit 4)
- RFWD3 (ring finger and WD repeat domain 3)
- RRM2 (ribonucleotide reductase regulatory subunit M2)
- SGO1 (shugoshin 1)
- SGO2 (shugoshin 2)
- SKA3 (spindle and kinetochore associated complex subunit 3)
- SMC4 (structural maintenance of chromosomes 4)
- STIL (STIL centriolar assembly protein)
- TICRR (TOPBP1 interacting checkpoint and replication regulator)
- TIMELESS (timeless circadian regulator)
- TMPO (thymopoietin)
- TOP2A (DNA topoisomerase II alpha)
- TPX2 (TPX2 microtubule nucleation factor)
- TROAP (trophinin associated protein)
- TTF2 (transcription termination factor 2)
- TTK (TTK protein kinase)
- UHRF1 (ubiquitin like with PHD and ring finger domains 1)
- WDHD1 (WD repeat and HMG-box DNA binding protein 1)
- WDR76 (WD repeat domain 76)
- ZBTB24 (zinc finger and BTB domain containing 24)

Gene list: ICF syndrome ORPHA:2268
